Organism: Dictyostelium discoideum
Source: Gene Ontology annotations
Aspect: cellular component
Evidence codes: IBA biological aspect of ancestor; IEA electronic annotation; ISS sequence or structural similarity

Genes annotated directly (5):
- rps30-1 (40S ribosomal protein S30): part of, ISS
- rps18 (40S ribosomal protein S18): part of, IBA
- mrps4: part of, IBA
- mrps10 (ribosomal protein S10, mitochondrial): part of, IBA
- rps30-2 (40S ribosomal protein S30): part of, ISS

Genes annotated directly: part of, IEA (10):
mrps12, mrps2, rps15, rps2, rps20, rps23, rps3, rps5, rps9, rpsA

Further genes annotated to more specific terms (30):
- DDB_G0268114 (hypothetical protein)
- DDB_G0269762 (hypothetical protein)
- DDB_G0279527 (hypothetical protein)
- DDB_G0281699 (hypothetical protein)
- DDB_G0289469 (hypothetical protein)
- DDB_G0292286 (hypothetical protein)
- DDB_G0292882 (hypothetical protein)
- DDB_G0293090 (hypothetical protein)
- mrps14
- mrps7
- rps10 (40S ribosomal protein S10)
- rps11 (40S ribosomal protein S11)
- rps12 (40S ribosomal protein S12)
- rps13 (40S ribosomal protein S13)
- rps14 (40S ribosomal protein S14)
- rps15a (40S ribosomal protein S15a)
- rps16 (40S ribosomal protein S16)
- rps17 (40S ribosomal protein S17)
- rps19 (40S ribosomal protein S19)
- rps21 (40S ribosomal protein S21)
- rps24 (40S ribosomal protein S24)
- rps25 (40S ribosomal protein S25)
- rps26 (40S ribosomal protein S26)
- rps27 (40S ribosomal protein S27)
- rps28 (40S ribosomal protein S28)
- rps29 (40S ribosomal protein S29)
- rps3a (40S ribosomal protein S3a)
- rps4 (40S ribosomal protein S4)
- rps7 (40S ribosomal protein S7)
- rps8 (40S ribosomal protein S8)

GO term: small ribosomal subunit
The smaller of the two subunits of a ribosome.
Identifier: GO:0015935
Synonyms: ribosomal small subunit
Parent terms: is a ribosomal subunit
Child terms with annotated genes: organellar small ribosomal subunit (12); cytosolic small ribosomal subunit (30)
